# descending aorta development

Organism: Homo sapiens
Source: Gene Ontology annotations
Aspect: biological process
Evidence codes: IEA electronic annotation

The progression of the descending aorta over time, from its initial formation to the mature structure. The descending aorta is the portion of the aorta in a two-pass circulatory system from the arch of aorta to the point where it divides into the common iliac arteries. In a two-pass circulatory system blood passes twice through the heart to supply the body once.

Genes annotated directly (1):
- CHRD (chordin): involved in, IEA

Identifier: GO:0035906
Parent terms: is a animal gross anatomical part developmental process; part of aorta development
